Organism: Homo sapiens
Source: GenCC gene-disease validity submissions

Genes (2):
- SKIC2 (SKI2 subunit of superkiller complex): supportive (autosomal recessive, Orphanet) PMID:22444670 PMID:23302111
- SKIC3 (SKI3 subunit of superkiller complex): supportive (autosomal recessive, Orphanet) PMID:20176027 PMID:23302111

Disease: trichohepatoenteric syndrome
Identifier: MONDO:0009105
